episodic ataxia type 2
Rattus norvegicus, Rat Genome Database disease ontology annotations

An episodic ataxia that is characterized by periodic ataxia and nystagmus, and has material basis in autosomal dominant inheritance of mutation in the calcium channel gene CACNA1A.

Identifier: DOID:0050990
Synonyms: acetazolamide-responsive episodic ataxia syndrome; Acetazolamide-Responsive Hereditary Paroxysmal Cerebellar Ataxia; APCA; Ataxia, Familial Paroxysmal; CAPA; Cerebellar ataxia, paroxysmal, Acetazolamide-responsive
Parent terms: is a episodic ataxia; is a pathologic nystagmus
Evidence codes: ISO sequence orthology; ISS sequence or structural similarity

Genes annotated directly (1):
- Cacna1a (calcium voltage-gated channel subunit alpha1 A): ISO from OMIM; ISO from ClinVar PMID:10024348; ISO from CTD PMID:11985388; 4 more
